Organism: Mus musculus
Source: miEAA, miRWalk GO mature

microRNAs (33):
- mmu-miR-324-3p
- mmu-miR-425-5p
- mmu-miR-301b-3p
- mmu-miR-199a-5p
- mmu-mir-132
- mmu-miR-1a-3p
- mmu-miR-15a-5p
- mmu-miR-7b-5p
- mmu-miR-34b-5p
- mmu-miR-9-5p
- mmu-miR-29b-3p
- mmu-miR-30e-5p
- mmu-miR-190a-5p
- mmu-miR-362-5p
- mmu-miR-758-3p
- mmu-miR-17-5p
- mmu-miR-223-3p
- mmu-miR-24-3p
- mmu-miR-541-5p
- mmu-miR-122-5p
- mmu-miR-132-3p
- mmu-miR-125b-5p
- mmu-miR-124-3p
- mmu-miR-96-5p
- mmu-miR-212-3p
- mmu-miR-297a-5p
- mmu-miR-181a-5p
- mmu-miR-136-5p
- mmu-miR-26a-5p
- mmu-miR-340-5p
- mmu-let-7b-5p
- mmu-miR-149-5p
- mmu-miR-19b-3p

microRNA set: GO0015629 actin cytoskeleton
